Organism: Danio rerio
Source: FishEnrichr library Phenotype GeneRIF
Set type: genes linked to the term through PubMed papers that mention both

Genes (9):
shha wnt8a wwtr1 nomo clocka ctnnb1 smad3a yap1 fn1b

Gene list: fin morphogenesis
